Stem cell, Anorectal junction
Mus musculus, CellMarker 2.0

Cell Ontology: CL:0000034
Papers: A stem cell population at the anorectal junction maintains homeostasis and participates in tissue regeneration. Nature communications 2021 (PMID 33980830)
Tissue: Anorectal junction
Condition: normal

Marker genes (1):
- Cd34 (CD34 antigen): experiment (PMID 33980830)
